# decreased superovulation rate

Organism: Mus musculus
Source: Mouse Genome Informatics, Mammalian Phenotype annotations of single-gene genotypes

decreased ability of a female to be induced to ovulate resulting in fewer than the expected number of ova after treatment with specific gonadotrophic hormones

Genes whose perturbation gives this phenotype (44):
- Pgr (progesterone receptor): Pgr<tm1Omc>/Pgr<tm1Omc> PMID:10976068
- Fancl (Fanconi anemia, complementation group L): Fancl<gcd>/Fancl<gcd> PMID:8373945
- Agt (angiotensinogen): Agt<tm2Unc>/Agt<+> PMID:11384650; Agt<tm2Unc>/Agt<tm2Unc> PMID:11384650
- Sh2b1 (SH2B adaptor protein 1): Sh2b1<tm1Ayos>/Sh2b1<tm1Ayos> PMID:11940664
- Gata4 (GATA binding protein 4): Gata4<tm1.2Wtp>/Gata4<+> PMID:21248289
- Bmi1 (Bmi1 proto-oncogene, polycomb ring finger): Bmi1<tm1Brn>/Bmi1<tm1Brn> PMID:30906217
- Aqp4 (aquaporin 4): Aqp4<tm1Gghu>/Aqp4<tm1Gghu> PMID:18976758
- Tmco1 (transmembrane and coiled-coil domains 1): Tmco1<tm1Tsta>/Tmco1<tm1Tsta> PMID:29467381
- Gja1 (gap junction protein, alpha 1): Gja1<M1Jrt>/Gja1<+> PMID:19259389
- Prkaa1 (protein kinase, AMP-activated, alpha 1 catalytic subunit): Prkaa1<tm1Sbj>/Prkaa1<tm1Sbj> PMID:35459945
- Wt1 (WT1 transcription factor): Wt1<tm1Vih>/Wt1<+> PMID:24009315
- Mst1r (macrophage stimulating 1 receptor (c-met-related tyrosine kinase)): Mst1r<tm1.1Sew>/Mst1r<tm1.1Sew> PMID:14505749
- Olfm1 (olfactomedin 1): Olfm1<tm1.1Lex>/Olfm1<tm1.1Lex> PMID:26107991
- Ahr (aryl-hydrocarbon receptor): Ahr<tm1Bra>/Ahr<tm1Bra> PMID:17594909
- Npc1 (NPC intracellular cholesterol transporter 1): Npc1<m1N>/Npc1<m1N> PMID:15105438
- Pde4d (phosphodiesterase 4D, cAMP specific): Pde4d<tm1Mct>/Pde4d<tm1Mct> PMID:10518565
- Lsm14b (LSM family member 14B): Lsm14b<tm1a(KOMP)Mbp>/Lsm14b<tm1a(KOMP)Mbp> PMID:37083226
- Cebpb (CCAAT/enhancer binding protein beta): Cebpb<tm1Pfj>/Cebpb<tm1Pfj> PMID:9303532
- Tnfaip6 (tumor necrosis factor alpha induced protein 6): Tnfaip6<tm1Cful>/Tnfaip6<tm1Cful> PMID:12668637
- Ncoa3 (nuclear receptor coactivator 3): Ncoa3<tm1Jxu>/Ncoa3<tm1Jxu> PMID:10823921
- Nrip1 (nuclear receptor interacting protein 1): Nrip1<tm1Mpk>/Nrip1<tm1Mpk> PMID:11100122
- Bmp15 (bone morphogenetic protein 15): Bmp15<tm1Zuk>/Bmp15<tm1Zuk> PMID:11376106
- Zp2 (zona pellucida glycoprotein 2): Zp2<tm1Dean>/Zp2<tm1Dean> PMID:11245577
- Nos3 (nitric oxide synthase 3, endothelial cell): Nos3<tm1Weo>/Nos3<tm1Weo> PMID:10785232; Nos3<tm1Plh>/Nos3<tm1Plh> PMID:9607805
- Edn2 (endothelin 2): Edn2<tm1Ywa>/Edn2<tm1Ywa> PMID:24763822
- Zp3 (zona pellucida glycoprotein 3): Zp3<tm1Dean>/Zp3<tm1Dean> PMID:8787763; Zp3<tm1Pmw>/Zp3<tm1Pmw> PMID:8643592
- Ptx3 (pentraxin related gene): Ptx3<tm1Zuk>/Ptx3<tm1Zuk> PMID:12040004
- Efna5 (ephrin A5): Efna5<tm1Ddmo>/Efna5<tm1Ddmo> PMID:26672804
- Ptger2 (prostaglandin E receptor 2 (subtype EP2)): Ptger2<tm1Brey>/Ptger2<tm1Brey> PMID:11319164
- Nhlh2 (nescient helix loop helix 2): Nhlh2<tm1Irk>/Nhlh2<tm1Irk> PMID:15465527
- Fkbp4 (FK506 binding protein 4): Fkbp4<tm1Shou>/Fkbp4<tm1Shou> PMID:16873445
- Pappa (pregnancy-associated plasma protein A): Pappa<tm1Cac>/Pappa<tm1Cac> PMID:20130263
- Il33 (interleukin 33): Il33<tm1(KOMP)Vlcg>/Il33<tm1(KOMP)Vlcg> PMID:25617473
- Nr2c2 (nuclear receptor subfamily 2, group C, member 2): Nr2c2<tm1Chc>/Nr2c2<tm1Chc> PMID:18174360
- Crybb2 (crystallin, beta B2): Crybb2<tm1Itl>/Crybb2<tm1Itl> PMID:25245288
- Esr2 (estrogen receptor 2 (beta)): Esr2<tm1Unc>/Esr2<tm1Unc> PMID:9861029
- Ptgs2 (prostaglandin-endoperoxide synthase 2): Ptgs2<tm1Unc>/Ptgs2<tm1Unc> PMID:10342859; Ptgs2<tm1Jed>/Ptgs2<tm1Jed> PMID:11319164
- Tshr (thyroid stimulating hormone receptor): Tshr<hyt>/Tshr<hyt> PMID:11690529
- Oas1d (2'-5' oligoadenylate synthetase 1D): Oas1d<tm1Zuk>/Oas1d<tm1Zuk> PMID:15899864
- Arhgdia (Rho GDP dissociation inhibitor alpha): Arhgdia<tm1Ytk>/Arhgdia<tm1Ytk> PMID:10498891
- Nos1 (nitric oxide synthase 1, neuronal): Nos1<tm1Plh>/Nos1<tm1Plh> PMID:9848082
- Rnf111 (ring finger protein 111): Rnf111<em2Fzh>/Rnf111<+> PMID:38874713
- Nr5a1 (nuclear receptor subfamily 5, group A, member 1): Nr5a1<tm1Klp>/Nr5a1<tm2Klp> PMID:18703422
- Cpeb3 (cytoplasmic polyadenylation element binding protein 3): Cpeb3<em1Gaoxu>/Cpeb3<em1Gaoxu> PMID:34930897

Identifier: MP:0031420
Synonyms: decreased superovulation frequency; reduced superovulation frequency; reduced superovulation rate
Parent terms: is a decreased ovulation rate; is a abnormal superovulation
